GO term: maternal determination of anterior/posterior axis, embryo
Species: Drosophila melanogaster
Database: Gene Ontology annotations
Description: The specification of the anterior/posterior axis of the embryo by gradients of maternally-transcribed gene products; exemplified in insects by the morphogens, bicoid and nanos.
Identifier: GO:0008358
Parent terms: is a anterior/posterior axis specification, embryo
Child terms with annotated genes: oocyte anterior/posterior axis specification (73)
Aspect: biological process
Evidence codes: HMP high-throughput mutant phenotype; IMP mutant phenotype; TAS traceable author statement

Genes annotated directly (3):
- bcd (bicoid): involved in, TAS PMID:11105896; TAS PMID:12142000
- tsl (torso-like): involved in, IMP PMID:28495958
- sax (saxophone): involved in, HMP PMID:2492966

Further genes annotated to more specific terms (73):
aPKC armi aub baz bru1 btz capu CG7483 Chc chic CSN5 csul cuff DCP1 DCP2 DCTN2-p50 Dg dlg1 egl exu fs(1)K10 Ge-1 glo Grip128 Grip75
grk gus Hrb27C Hsp83 IKKepsilon Khc Kots l(2)gl lic lost lsn mael mago Mer Moe mon2 msps nanos orb osk papi par-1 Pat1 Pka-C1 psq
qin Rab6 Rbsn-5 rump scrib SmD3 smg spir spn-E spn-F sqd sqh Sry-delta stau swa tej Tm1 tsu tud vas vls Vps25 Vps36
